Tremor, Rubral
Homo sapiens, Harmonizome dataset DisGeNET Gene-Disease Associations

Link: https://www.disgenet.org/browser/0/1/0/C0750940
Set type: disease
Association: gene-disease associations curated from genetic association studies
Measurement: genetic association by data aggregation from genome-wide association and other genetic association studies

Genes (18):
CP, GABRA4, HCN1, NPC1, ARCN1, SCN8A, CIT, ATP7A, EGR3, CACNA1A, SOX2, CACNA2D2, GK5, SLC2A1, GABRA1, CACNB4, ABCB7, UROC1
